Organism: Homo sapiens
Source: Harmonizome dataset GeneSigDB Published Gene Signatures
Set type: PubMedID
Association: gene-PubMedID associations by PubMedID of publication reporting gene signature
Measurement: association by data aggregation

Genes (15):
ALDH3A2, CXCL1, CXCL8, FGFBP1, HRK, IL1A, PHLDA1, S100P, SAA1, SERPINB2, THBD, THBS1, TNFAIP3, TOP3A, VEGFA

Gene list: 16103064-Table1
Study: PMID:16103064
Link: http://genesigdb.org/genesigdb/signaturedetail.jsp?signatureId=16103064-Table1
